Gene set: regulation of ryanodine-sensitive calcium-release channel activity
Species: Homo sapiens
Database: Harmonizome dataset GO Biological Process Annotations 2015
Description: Any process that modulates the activity of a ryanodine-sensitive calcium-release channel. The ryanodine-sensitive calcium-release channel catalyzes the transmembrane transfer of a calcium ion by a channel that opens when a ryanodine class ligand has been bound by the channel complex or one of its constituent parts. (Gene Ontology, GO_0060314)
Link: http://amigo.geneontology.org/amigo/term/GO:0060314
Set type: biological process

Genes (23):
- AKAP6 (A-kinase anchoring protein 6)
- CAMK2D (calcium/calmodulin dependent protein kinase II delta)
- CASQ2 (calsequestrin 2)
- CLIC2 (CLIC family member 2)
- DMD (dystrophin)
- FKBP1A (FKBP prolyl isomerase 1A)
- FKBP1B (FKBP prolyl isomerase 1B)
- GSTM2 (glutathione S-transferase mu 2)
- GSTO1 (glutathione S-transferase omega 1)
- HRC (histidine rich calcium binding protein)
- JPH1 (junctophilin 1)
- JPH2 (junctophilin 2)
- JPH3 (junctophilin 3)
- JPH4 (junctophilin 4)
- JSRP1 (junctional sarcoplasmic reticulum protein 1)
- NOS1 (nitric oxide synthase 1)
- PDE4D (phosphodiesterase 4D)
- PKD2 (polycystin 2, transient receptor potential cation channel)
- PLN (phospholamban)
- PRKACA (protein kinase cAMP-activated catalytic subunit alpha)
- RYR2 (ryanodine receptor 2)
- SRI (sorcin)
- TRDN (triadin)
